Organism: Saccharomyces cerevisiae S288C
Source: Saccharomyces Genome Database phenotype annotations

Genes whose perturbation gives this phenotype (7):
- FLX1 (flavin adenine dinucleotide transporter FLX1): null, classical genetics PMID:28404662
- GCV3 (glycine decarboxylase subunit H): reduction of function, classical genetics, Growth severely limited indicating a problem in glycine cleavage activity PMID:36190515; reduction of function, classical genetics, Growth moderately limited indicating a problem in glycine cleavage activity PMID:36190515
- HEM25 (Hem25p): null, classical genetics PMID:26821380; null, classical genetics PMID:28404662
- LPD1 (dihydrolipoyl dehydrogenase): null, classical genetics PMID:26821380
- MTM1 (Mtm1p): null, classical genetics PMID:28404662
- ORT1 (Ort1p): null, classical genetics PMID:28404662
- PET8 (Pet8p): null, classical genetics PMID:28404662

Phenotype: utilization of nitrogen source: decreased (glycine)
Parent terms: is a utilization of nitrogen source: decreased
